Organism: Mus musculus
Source: miEAA, GO Annotations indirect mature

microRNAs (24):
mmu-miR-30e-5p, mmu-miR-335-3p, mmu-miR-344d-3p, mmu-miR-344e-3p, mmu-miR-369-3p, mmu-miR-374b-5p, mmu-miR-374c-5p, mmu-miR-410-3p, mmu-miR-466d-5p, mmu-miR-466f, mmu-miR-466f-5p, mmu-miR-466h-5p, mmu-miR-466i-5p, mmu-miR-466j, mmu-miR-466k, mmu-miR-466l-5p, mmu-miR-466m-5p, mmu-miR-466n-5p, mmu-miR-467e-5p, mmu-miR-467h, mmu-miR-511-3p, mmu-miR-541-5p, mmu-miR-669m-5p, mmu-miR-677-5p

microRNA set: insulin catabolic process (GO:1901143)
